Highly expressed in Adipocyte
Rattus norvegicus, miEAA, Cellular miRNAome Highly expressed mature

microRNAs (11):
- rno-miR-100-5p
- rno-miR-99b-5p
- rno-miR-143-3p
- rno-miR-10b-5p
- rno-miR-127-3p
- rno-miR-21-5p
- rno-miR-10a-5p
- rno-miR-22-3p
- rno-let-7c-5p
- rno-miR-125b-5p
- rno-let-7f-5p
